nucleobase-containing small molecule catabolic process
Rattus norvegicus, Gene Ontology annotations

The chemical reactions and pathways resulting in the breakdown of a nucleobase-containing small molecule: a nucleobase, a nucleoside, or a nucleotide.

Identifier: GO:0034656
Synonyms: nucleobase, nucleoside and nucleotide breakdown; nucleobase, nucleoside and nucleotide catabolism; nucleobase, nucleoside and nucleotide degradation
Parent terms: is a nucleobase-containing compound catabolic process; is a small molecule catabolic process; is a nucleobase-containing small molecule metabolic process
Child terms with annotated genes: nucleoside catabolic process (13)
Aspect: biological process
Evidence codes: IEA electronic annotation; ISO sequence orthology

Genes annotated directly (2):
- Entpd7 (ectonucleoside triphosphate diphosphohydrolase 7): involved in, IEA; ISO
- Entpd4 (ectonucleoside triphosphate diphosphohydrolase 4): involved in, ISO

Further genes annotated to more specific terms (13):
Urah, Cda, Pnp, Gda, Dera, Nudt1, Urad, Enpp4, Ada, Upp1, Upp2, Xdh, Upb1
